Organism: Homo sapiens
Source: Enrichr library GO Biological Process 2026
Set type: genes annotated to a Gene Ontology biological process
Resource: http://www.geneontology.org/

Genes (9):
ATXN3, BAP1, USP1, USP10, USP15, USP16, USP47, USP7, USP9X

Gene set: Monoubiquitinated Protein Deubiquitination (GO:0035520)
